Organism: Rattus norvegicus
Source: miEAA, miRWalk GO mature

microRNAs (1):
rno-miR-290

microRNA set: GO0031702 type 1 angiotensin receptor binding
